# SNU182

Organism: Homo sapiens
Source: Harmonizome dataset CCLE Cell Line Gene CNV Profiles
Set type: cell line
Association: gene-cell line associations by copy number variation of gene across cell lines
Measurement: copy number variation by microarray

High copy number (887):
ZNF843 PRSS36 STX4 AHSP CDKL5 PDHA1 PHEX-AS1 PYCARD ZRSR2 PHEX PRSS8 ARMC5 LOC729609 EIF1AX VKORC1 FUS BCLAF3 FANCB CA5B AP1S2 ZNF646 CBLL2 RPS6KA3 LINC00670 MIR744
TGFB1I1 HSD3B7 SLC5A2 GLRA2 MIR548AJ2 SETD1A RUSF1 ZNF18 YY2 DNAH9 INE2 COX6A2 ITGAX BCKDK SCML2 MIR23C GRPR PRSS53 MAP2K4 TRIM72 DDX53 KAT8 BEND2 ZNF668 MBTPS2
RS1 MAP7D2 ITGAD ITGAM SCARNA9L KLHL34 CNKSR2 STX1B MOSPD2 SMPX YBX3P1 PYDC1 TBC1D26 CDRT15P2 MIR4731 TEKT3 CDRT4 PMP22 TVP23C TVP23C-CDRT4 MGC12916 CDRT15 COX10 PPM1F TOP3B
EPN2-IT1 DHRS7C RASD1 MED9 TRIM16L PRPSAP2 MIEF2 SMCR8 SHMT1 FBXW10 TVP23B FLII LLGL1 ALKBH5 MIR33B MYO15A TOP3A KRT17P5 FOXO3B DRC3 ATPAF2 DRG2 SREBF1 ZNF286B SMCR5
SACK1G TOM1L2 GID4 EVPLL MEIS3P1 PEMT RAI1 MIR1288 TRPV2 SNORD49B SNORD65 UBB SNORD49A CENPV SLC5A10 ZNF287 ZNF624 PIGL SNHG29 LRRC75A GRAP NT5M PLD6 FLCN COPS3
MPRIP TNFRSF13B CLTRN KRT16P2 CDRT7 HS3ST3B1 GRAPL FAM106C CCDC144A VENTXP1 SCARNA23 MAGEB10 DCAF8L1 DCAF8L2 USP32P1 SUPT20HL1 PPP4R3C PDK3 USP43 CDRT15P1 COX10-DT LGALS9C SHISA6 RCVRN GLP2R
ARHGAP44 MYOCD ELAC2 HS3ST3A1 CCDC144BP FAM106A TBC1D28 USP32P2 NCOR1 ADORA2B ZSWIM7 TTC19 OR4D6 OR4D10 OR5A2 OR5AN1 FAM111A FAM111B OR5A1 OR4D9 TCN1 MPEG1 OR4D11 DTX4 STX3
OR10V2P CBLIF OR10V1 MS4A1 MRPL16 MS4A2 OOSP2 MS4A3 MS4A15 MS4A8 MS4A10 MS4A13 MS4A12 LINC00301 MS4A5 MS4A14 MS4A7 CPSF7 PTGDR2 CCDC86 ZP1 MS4A6A TMEM216 DDB1 MS4A6E
TMEM132A PRPF19 TKFC TMEM109 TMEM138 CYB561A3 VPS37C CD6 MS4A4A CD5 SLC15A3 TRIM16 MTRNR2L1 POM121L8P FBXW10B MAPK1 SDF2L1 CCDC116 YPEL1 PPIL2 YDJC MIR130B MIR301B ASB9 PIR-FIGF
PIR PIGA VEGFD ASB11 BMX ACE2 SMS ADGRG2 SH3KBP1 PPEF1 RAI2 PHKA2 PHKA2-AS1 MAP3K15 REPS2 SCML1 MIR1180 B9D1 EPN2-AS1 EPN2 ZNF286A NTN1 CA5BP1 MAGEB18 MAGEB6
ARX PTCHD1 SUPT20HL2 POLA1 PCYT1B RIMBP3 PI4KAP1 TMEM191B ALDH3A1 SLC47A2 CCDC144CP CDRT15L2 ULK2 AKAP10 LGALS9B SPECC1 RTL10 TANGO2 ARVCF TXNRD2 COMT MIR185 MIR4761 SEPTIN5 SEPT5-GP1BB
GP1BB MIR4768 NATD1 TMEM11 MAP2K3 CCDC144NL USP22 PGA3 PATL1 MIR3162 OSBP PI4KAP2 TMEM191C MIR4488 SYT7 LRRC10B SAXO4 SDHAF2 UBE2L3 FAM27E5 TXLNG S100G RBBP7 CNTN4-AS2 LRRN1
TRNT1 CRBN IL5RA CNTN4 DGCR8 MIR3618 MIR1306 TRMT2A RANBP1 LOC388849 ZDHHC8 RTN4R LINC00896 LOC284865 MIR1286 DGCR6L SAT1 EIF2S3 ZFX ZFX-AS1 CXorf58 APOO PRDX4 KLHL15 HIC2
LGALS9 KCNJ18 KCNJ12 GAS7 TBX1 ADPRM TMEM220 MAGOH2P SCO1 MYH3 MYH1 MYH2 MYH13 MYH4 MYH8 ALDH3A2 RNF112 SLC47A1 DHRS7B MAPK7 MFAP4 NHS RPLP0P2 PGA4 CHL1
VWCE LINC02693 SYAP1 MIR548AX CTPS2 PTCHD1-AS WSB1 MIR4522 ACOT9 TMEM238L PIRT TBC1D3P5 KSR1 MIR548AA2 MIR548D2 GNB1L LYRM9 SERPIND1 SNAP29 CRKL AIFM3 LZTR1 THAP7-AS1 THAP7 LRRC74BNL
MYRF FADS1 MYRF-AS1 MIR611 TMEM258 FEN1 DAGLA MIR1908 FADS2 PGA5 NXT2 GUCY2F MED15 ZNF74 SCARF2 KLHL22 NOS2 USP18 PI4KA TMEM191A POM121L4P P2RX6 SLC7A4 ACSL4 KCNE5
LOC613037 CORO1A FLJ36000 IL1RAPL1 KRT16P3 LRRC74B P2RX6P TMEM164 BCRP2 TLCD3B FIMP1 ALDOA DOC2A HIRIP3 INO80E TAOK2 TMEM219 MIR762 FBXL19-AS1 BCL7C CTF1 MIR4519 ORAI3 FBXL19 C16orf54
LOC100862671 LOC730183 LOC283194 SMG1P5 PRRT2 KIF22 ZG16 MAZ CD2BP2 GDPD3 MAPK3 YPEL3 TBX6 PPP4C CDIPT MVP CDIPTOSP PAGR1 SEZ6L2 ASPHD1 KCTD13 FBRS SNORA30 SRCAP ZNF629
RNF40 PHKG2 CFAP119 ZNF785 ZNF689 ZNF688 ZNF764 LRP1B TBC1D10B METTL24 DCTPP1 SEPHS2 MYL11 SEPTIN1 ZNF771 CDC40 WASF1 ZNF747 ZNF768 ZNF48 PRR14 MIR4518 ITGAL RAB5A SGO1
EFHB PP2D1 SGO1-AS1 LINC00895 KAT2B VENTXP7 OPRM1 BOLA2 LOC613038 SLX1A-SULT1A3 SULT1A3 LOC388242 BOLA2B SLX1A SLX1B LOC606724 SLX1B-SULT1A4 SULT1A4 MIR4791 NR0B1 VPREB1 SMG1P2 CNTN6 MC5R KCNH8
MAGEB3 MAGEB4 MAGEB2 MAGEB1 BMS1P20 SATB1 ZNF385D ERCC3 IWS1 CYP27C1 MAP3K2 MIR4783 PROC HS6ST1 MIR4526 MIMS1 RNMT PDE4DIP TASL GK MIR5190 GYPC CYP4F35P UGGT1 CXADRP3
MC2R POTEC MIR3714 RAB3IL1 RAB6C LOC389033 RAB6C-AS1 LINC00602 LINC00473 MYCT1 VIP LDLRAD4-AS1 LIMS2 GPR17 MYO7B SFT2D3 CIDEA RPS6KA2-IT1 MIR1913 TBXT TAB3 ZBTB2 IYD BEST1 FTH1
C6orf118 PDE10A DCPH1 DAZL CEP76 SAP130 POLR2D AMMECR1L PTPN2 PSMG2 FADS3 SFT2D1 PRR18 ANKRD20A5P C18orf61 MPC1 LOC100289495 PLCL2 CEP192 SEH1L RGS17 FBXO5 MTRF1L MIR3939 RNASET2
WDR33 AFG3L2 PRELID3A TUBB6 NHSL1-AS1 LOC100507462 REPS1 ABRACL CCDC28A OLIG3 DPP10-AS1 HECA CEP43 TMEM242 AKAP12 CCR6 AFDN-DT PPP1R14C SPIRE1 LOC339862 MIR4790 LOC644669 HEBP2 MIR3145 NHSL1
IPCEF1 TBC1D5 MIR3156-2 CITED2 LOC645434 DACT2 EPM2A FBXO30 RMND1 LOC100507557 SHPRH GPR31 WTAP DDX18 SYNE1 TCP1 MRPL18 SNORA20 SNORA29 LOC100129518 ACAT2 LOC100132735 SETMAR NAPG FTHL17
APCDD1 SLC35D3 ECT2L NHEG1 IL20RA MPPE1 SCAF8 ULBP2 RAET1G RAET1K RAET1E RAET1L RAET1E-AS1 ULBP1 ULBP3 LINC01558 ARL8B EDEM1 CLDN20 TFB1M DPH3 OXNAD1 PBOV1 ARFGEF3 ZNF519
IL22RA2 IFNGR1 CHMP1B PPIL4 SUMO4 KATNA1 ZC3H12D TXLNB TXNDC2 VAPA INSIG2 RAB32 HNRNPKP3 CNKSR3 CCDC93 CCDC170 RFTN1 RAB31 MAS1 PNLDC1 SLC22A2 LPAL2 AIRN LOC729603 IGF2R
SLC22A1 SLC22A3 SMOC2 BHLHE40-AS1 LOC100499194 IMPA2 MIR129-2 MIR4270 COLQ METTL6 EAF1 LRP11 PLG DKFZp451B082 PACRG-AS1 TCP10L2 CAHM BHLHE40 EGOT NUP43 GTF2H5 THBS2 ADAT2 PIEZO2 FAM138B
MIR3976 MIR3976HG API5 HACL1 SERAC1 PPP4R1 TWSG1 RALBP1 TTC17 TMEM200C MTHFD1L LDLRAD4 NOX3 SUMF1 LINC01191 MIR3668 MIR670 TBP PDCD2 PSMB1 TFCP2L1 TAB2 MTFR2 BCLAF1 LOC100128176
PTGER4 TTLL2 UNC93A SH3BP5-AS1 NR2C2 CAPN7 COL6A4P1 RBSN FGD5-AS1 MRPS25 SH3BP5 PERP RSPH3 TAGAP MIR3692 LOC100130476 TNFAIP3 LOC153910 PEX3 HIVEP2 FUCA2 TCP10L3 PCMT1 HRH1 DYNLT1
LINC00606 TULP4 GNAL UST GINM1 MROH2B MIR563 QKI LOC285740 MARCO TTC33 C1QL2 C2orf76 DBI LOC100506548 RPL37 SNORD72 CARD6 PRKAA1 ANKRD30B AKAIN1 LINC00526 LINC00667 ZBTB14 EPB41L3
TMEM185B EPB41L5 LINC01101 INHBB SYNJ2-IT1 RALB KATNBL1P6 LOC154449 DLL1 MIR4644 FGD5 SNX9 MIR4466 LINC00242 PHF10 C6orf120 EN1 DYNLT2 RIMOC1 LINC00574 FBXO4 ERMARD WDR27 SLC35F5 ACTR3
MIR4782 ADGB CCL28 HMGCS1 VTA1 LINC02901 RNU4ATAC MAP7 STEAP3 MAP3K4 CLASP1 SLC6A6 AGPAT4-IT1 LRRC30 TIAM2 ITPR1 FNDC1 NDUFV2 MIR885 SEC13 GHRLOS GHRL LINC00852 ADGRG6 ANKRD12
ANKRD28 OSTCP1 LAMA1 SLC6A11 SLC6A1-AS1 LINC00668 AGPAT4 BTD DDX11L2 WASH2P SELENOP CCDC174 TMEM37 C7 SCTR NMBR PLCXD3 MIR3918 SYNJ2 FAM120B XPC MIR4465 OXCT1 LSM3 ARID1B
RABL2A CCDC152 STX11 LINC01277 TMEM267 C5orf34 LOC648987 LOC153684 ANXA2R LOC100132356 NIM1K ZBTB35 GRM1 GHR GRIP2 CHCHD4 TMEM43 PACRG PAIP1 LINC01387 MRPS30 STXBP5 LATS1 MIR4317 MAP3K5
SLC6A1 GDNF FAM194C SF3B5 ALKBH3 USP14 THOC1 HYMAI LTV1 PLAGL1 ZC2HC1B IL7R

Low copy number (703):
ETNPPL, OR1L6, PSEN2, VPS45, DNAJC5, DDX11L10, LMF1, SOX8, ETFDH, C4orf46, FBXL16, METRN, ANTKMT, CIAO3, HAGHL, CCDC78, PPID, GNG13, PRR25, TMEM144, MIR3688-1, MIR3688-2, C1QTNF8, SSTR5, DECR2,
PFKFB4, TEAD1, ANP32CP, NAF1, CRPPA-AS1, MSL3, LINC01203, ATXN3L, TMSB4X, GS1-600G8.3, FAM9C, TLR7, SSTR5-AS1, RXFP1, FNIP2, MCRIP2, WFIKKN1, METTL26, GASK1B, WDR24, TPSB2, TPSAB1, UBE2I, MIR5587, LINC00235,
PRR35, NHLRC4, PIGQ, MIR3176, CAPN15, NME4, LOC100134368, TKTL2, TMA16, KLHL2, GK3, MIR578, MSMO1, TRIM61, FAM218A, RAPGEF2, GEMIN8, EDIL3, RAB9A, TRAPPC2, TCEANC, EGFL6, LINC00624, MIR662, RHBDL1,
CHTF18, PGAP6, APELA, RAB11FIP3, NPY5R, NPY1R, MRPS14, CRPPA, HSP90AA6P, LOC100506122, KIAA0040, HCCS, CFAP52, HBM, HBA1, HBQ1, HBA2, POLR3K, SNRNP25, MRPL28, TMEM192, MPG, TNN, TRIM60, OFD1,
MSLN, WDR90, STUB1, RHOT2, JMJD8, MAP3K13, TPSD1, SRP72, CBR4, SH3RF1, HPF1, ANXA10, SCRG1, SAP30, HMGB2, MTMR7, ADAM29, AADAT, CACYBP, AMELX, RHBDF1, RAB40C, DDX60, MIR4276, CEP44,
TLL1, SPMIP2, MFAP3L, HBZ, LUC7L, NEK1, DDX60L, GLRA3, HPGD, FBXO8, VCX3A, DNM3OS, MIR199A2, MIR3120, MIR214, PIGC, METTL13, VAMP4, MYOC, SPCS3, SPATA4, ASB5, NPRL3, GALNT7, CPE,
HAND2-AS1, HAND2, FRG1, FAM167A, SELE, NES, BCAN, GORAB, FMO6P, FMO2, TOP1P1, KLHL20, ANKRD45, LOC730159, PRDX6, TNFSF18, TNFSF4, FASLG, SUCO, C1orf105, METTL18, PRRX1, SNORD77, SNORD80, SNORD44,
GAS5-AS1, SNORD78, SNORD47, SNORD79, SNORD81, SNORD74, SNORD76, ZBTB37, GAS5, SNORD75, PDIA2, ARHGDIG, FMO3, MIR1295B, MIR1295A, MIR557, FIRRM, CD99P1, LINC00102, CD99, GPM6B, MAPK8IP2, SCYL3, RPUSD1, CLCN3,
EIF4EBP1, ADRB3, NR3C2, GOT1L1, NAXE, MIR9-1HG, MIR9-1, TTC24, GPATCH4, HAPLN2, BGLAP, RHBG, TSACC, PAQR6, SMG5, GLMP, TMEM79, VHLL, ZNF703, LOC728024, PRRC2C, CENPL, STX8, PLPBP, MIR548F3,
ERLIN2, SCO2, LMF2, MIOX, NCAPH2, ADM2, SYCE3, KLHDC7B, CREG1, SELL, WDR17, RC3H1, MPC2, TIPRL, ANKRD36BP1, SFT2D2, LOC100505918, XCL1, XCL2, CCT3, MAEL, ILDR2, TADA1, POGK, AKAP17A,
DHRSX, ZBED1, ASMT, SLC25A6, ASMTL, P2RY8, ASMTL-AS1, CSF2RA, IL3RA, MIR3690, CRLF2, ARSA, FMO4, FMO1, VEGFC, ADCY10, FMO9P, LOC100288814, ING2, LOC389247, MEF2D, PMF1-BGLAP, PMF1, IQGAP3, BRF2,
RAB11FIP1, LINC01142, SLC9C2, DARS2, ADGRA2, CHKB-DT, RCSD1, BLZF1, SLC19A2, CCDC181, PIGM, KCNJ10, DCAF8, PEA15, SUMO1P3, ATP1A2, NHLH1, CASQ1, SERPINC1, RGS11, NCSTN, WWC2-AS2, CIBAR1P2, CLDN24, CLDN22,
WWC2, TBX19, ITLN1, ITLN2, GPA33, STYXL2, LOC100505795, SLAMF7, LY9, DPT, LOC440700, MIR3119-1, MIR3119-2, NTMT2, MIR3658, SHANK3, FAM78B, MIR921, CFAP97, VCX3B, MIR4770, AGA, CASP3, SRP19, CDKN2AIP,
RWDD4, TRAPPC11, TYMP, PEX19, F5, IGSF8, KCNJ9, SLAMF6, CD84, CD247, AXIN1, FAM234A, COPA, GPR161, ATP1B1, LINC00626, HSP90AA4P, POU2F1, LMX1A, TMCO1, PLCXD1, GTPBP6, TLR8-AS1, PPP2R3B, TLR8,
LINC00685, SLC25A4, ANKRD37, LRP2BP, FAM9A, FAM9B, GPR52, KRTCAP2, MUC1, MIR92B, THBS3, MTX1, TRIM46, PMVK, MIR4258, CKS1B, PBXIP1, SHC1, PYGO2, LOC100505666, ZBTB7B, ADAM15, DCST1, EFNA4, EFNA3,
DCST2, LINC00965, CENPU, LOC100506023, SLC25A44, SEMA4A, CHKB, SLAMF1, LINC01093, SLED1, SSR2, PRIMPOL, SETBP1, LOC728175, LOC731424, MIR3945, SHOX, CFAP96, UFSP2, CCDC110, LENEP, FLAD1, EFNA1, BBS9, SCARNA4,
RXFP4, SNORA80E, RIT1, KHDC4, ARHGEF2, SPOCK3, SNX25, RUSC1-AS1, RUSC1, FDPS, ENTREP3, CLK2, SCAMP3, MIR555, MPZL1, VANGL2, LAMTOR2, RAB25, MEX3A, UBQLN4, ARSH, GBA1, SYT11, PDLIM3, SLC50A1,
DPM3, USP17L4, GON4L, USP17L1, KCNU1, POU5F1P4, HCN3, PKLR, STOX2, ASH1L-AS1, GPM6A, DNM3, SELP, DCAF6, LMNA, ARSD, ARSL, LINC01546, MXRA5, LOC389906, RXRG, GBA1LP, ALDH9A1, PRPS2, CCND2,
MIR651, GPR143, YY1AP1, KCNN3, MGC45800, FLJ38576, KLKB1, ASH1L, CYP4V2, FAM90A10, FAM90A7, MSTO1, HELT, SMIM31, MIR1305, NAALADL2-AS3, IQSEC3, TLR3, ZFP42, PALLD, MTNR1A, LRRC52, SPAG11A, KIFAP3, SBF1,
MGST3, PBX1, CD244, TRIML2, ANOS1, F11, LOC400794, ADAMTSL3, DEFB4B, MROH9, FAM66B, DEFB4A, MARCHF1, TRIML1, VCX2, DCTD, LOC339975, ACSL1, RPL35A, DRC9, LMLN, ANKRD18DP, F11-AS1, WWC3, PPP6R2,
MID1, PRKX, OXR1, USP17L3, ZNF705G, RNF122, DUSP26, MAK16, TTI2, UNC5D, CSMD1, ZNF705B, NEIL3, MIR3664, CD48, TNR, USP17L8, FSTL5, IRF2, LRCH3, SPRNP1, ARSF, H3-5, NRG1-IT3, PPP2CB,
RESF1, UBXN8, GSR, TPSG1, RBPMS-AS1, SYCE1, NBPF11, MIR3148, SARAF, MBOAT4, LINC00589, ENPP6, MECP2, TEX15, RBPMS, YARS2, MIR767, MIR105-1, MIR105-2, PURG, LEPROTL1, LINC02209, DCTN6, DUSP4, EXTL3,
MIR4288, INTS9, SMIM18, MIR3202-1, MIR3202-2, MIR718, IRAK1, L1CAM, TMEM70, ELOC, SORBS2, MIR4287, ESCO2, NLGN4X, PKP2, GABRQ, POFUT3, CLIC2, RAB39B, STAU2-AS1, MIR548I3, RPL7, LOC100130301, RDH10, FLJ39080,
MIR2052, PBK, ARL6IP6, MIR3622B, MIR3622A, CLU, PNOC, MTCP1, FUNDC2, CMC4, BRCC3, FGL1, TMEM187, RPL10, SNORA70, TAFAZZIN, DNASE1L1, ATP6AP1, SLC10A3, GDI1, FAM50A, FZD3, PLXNA3, LAGE3, UBE2W,
LY96, IPO8, ELP3, MTMR1, LINC00941, MIR5681A, MIR5681B, ADAM12, WRN, CHRNA2, FBXO16, STAM2, ZNF395, TRIM35, CTAG2, ZNF275, SSR4, PDZD4, MAGEA1, HCFC1, AVPR2, ARHGAP4, RENBP, NAA10, BGN,
SYT10, KIF13B, ALG10, NAT2, UCK2, DENND5B-AS1, FLJ13224, SINHCAF, CCDC25, RPRM, DNM1L, TERF1, FATE1, MAGEA3, CETN2, CD19, NFATC2IP, MIR4517, RABEP2, SPNS1, LAT, PNMA2, GDAP1, SH2B1, LOC100289092,
ATP2A1, CLCN4, HMGB3, AMN1, FAM86B2, PI15, CAPRIN2, RIF1, MIR4773-2, MIR4773-1, RBM43, TNFAIP6, NMI, GTF2E2, SMIM9, ARL5A, OPN1LW, SRPK3, PLXNB3, IDH3G, G6PD, FAM3A, IKBKG, DUSP9, PNCK,
EPHX2, BCAP31, ABCD1, ADAMDEC1, NAT1, HMBOX1, VCX, ETFBKMT, LOC100506085, DDX11, FGD4, CNGA2, MIR452, MAGEA4, MAGEA10, MAGEA12, RRN3P2, MTM1, TUFM, ATXN2L, MIR4721, HNF4G, ATP6V1B2, PCM1, LZTS1,
CD99L2, INTS10, LPL
